Intraventricular Meningioma
Homo sapiens, DisGeNET, curated associations

UMLS: C1334271
Class: Neoplastic Process

Associated genes (12):
- AKT1 (AKT serine/threonine kinase 1): score 0.30; CTD; 1 papers
- ALAD (aminolevulinate dehydratase): score 0.30; CTD; 1 papers
- CST3 (cystatin C): score 0.30; CTD; 1 papers
- CSTB (cystatin B): score 0.30; CTD; 1 papers
- CTSL (cathepsin L): score 0.30; CTD; 1 papers
- HES1 (hes family bHLH transcription factor 1): score 0.30; CTD; 1 papers
- NF2 (NF2, moesin-ezrin-radixin like (MERLIN) tumor suppressor): score 0.30; CTD; 1 papers
- PGR (progesterone receptor): score 0.30; CTD; 3 papers
- PTEN (phosphatase and tensin homolog): score 0.30; CTD; 1 papers
- SMO (smoothened, frizzled class receptor): score 0.30; CTD; 1 papers
- MLLT10 (MLLT10 histone lysine methyltransferase DOT1L cofactor): score 0.30; CTD; 1 papers
- BAP1 (BRCA1 associated deubiquitinase 1): score 0.30; CTD; 1 papers
